Organism: Bos taurus
Source: Gene Ontology annotations
Aspect: biological process
Evidence codes: IBA biological aspect of ancestor; IEA electronic annotation; ISS sequence or structural similarity

Genes annotated directly (5):
- A0A3Q1LIG6: involved in, IBA
- LPCAT3 (lysophosphatidylcholine acyltransferase 3): involved in, IEA; ISS
- REEP5 (receptor accessory protein 5): involved in, ISS
- STEEP1 (STING1 ER exit protein 1): involved in, IEA; ISS (part of endoplasmic reticulum to Golgi vesicle-mediated transport); IBA
- VAPB (VAMP associated protein B and C): involved in, IBA

Further genes annotated to more specific terms (4):
RTN4, ATL1, ATL3, ATL2

GO term: endoplasmic reticulum membrane organization
A process that is carried out at the cellular level which results in the assembly, arrangement of constituent parts, or disassembly of an endoplasmic reticulum membrane.
Identifier: GO:0090158
Synonyms: endoplasmic reticulum membrane organisation
Parent terms: is a membrane organization; part of endoplasmic reticulum organization
Child terms with annotated genes: endoplasmic reticulum membrane fusion (2); endoplasmic reticulum tubular network membrane organization (4)
